Compound: Willardiine
Species: Homo sapiens
Database: Probes & Drugs

Targets (5):
- GRIA1 (glutamate ionotropic receptor AMPA type subunit 1): inhibitor; cellular pActivity 6.41
- FOLH1 (folate hydrolase 1): biochemical pActivity 4.17
- GRIA2 (glutamate ionotropic receptor AMPA type subunit 2): cellular pActivity 6.05
- GRIA4 (glutamate ionotropic receptor AMPA type subunit 4): cellular pActivity 5.05
- GRIK5 (glutamate ionotropic receptor kainate type subunit 5): cellular pActivity 4.54
